# MOTEXAFIN GADOLINIUM

Organism: Homo sapiens
Source: DGIdb

Targets (7):
- RRM1 (ribonucleotide reductase catalytic subunit M1): inhibitor; ChEMBL, TdgClinicalTrial
- RRM2 (ribonucleotide reductase regulatory subunit M2): inhibitor; ChEMBL, TdgClinicalTrial
- TXNRD1 (thioredoxin reductase 1): inhibitor; ChEMBL, TdgClinicalTrial
- PRDX5 (peroxiredoxin 5): TTD
- RRM2B (ribonucleotide reductase regulatory TP53 inducible subunit M2B): inhibitor; ChEMBL, TdgClinicalTrial
- TXNRD2 (thioredoxin reductase 2): TdgClinicalTrial
- TXNRD3 (thioredoxin reductase 3): TdgClinicalTrial
